Organism: Homo sapiens
Source: Harmonizome dataset DGIdb Drug Targets 2026
Set type: drug
Association: protein-drug associations by data aggregation and curation
Measurement: association by data aggregation

Genes (8):
- IFNGR1 (interferon gamma receptor 1)
- GDF15 (growth differentiation factor 15)
- PIK3CB (phosphatidylinositol-4,5-bisphosphate 3-kinase catalytic subunit beta)
- CDK2 (cyclin dependent kinase 2)
- PIK3CG (phosphatidylinositol-4,5-bisphosphate 3-kinase catalytic subunit gamma)
- PIK3CA (phosphatidylinositol-4,5-bisphosphate 3-kinase catalytic subunit alpha)
- NFE2L2 (NFE2 like bZIP transcription factor 2)
- EHMT2 (euchromatic histone lysine methyltransferase 2)

Gene set: INDOLE-3-CARBINOL
Link: https://dgidb.org/results?searchType=drug&searchTerms=INDOLE-3-CARBINOL
